microRNA set: PDLIM5
Species: Homo sapiens
Database: miEAA, miRTarBase mature

microRNAs (61):
hsa-let-7a-5p, hsa-let-7b-5p, hsa-let-7c-5p, hsa-let-7d-5p, hsa-let-7e-5p, hsa-let-7f-5p, hsa-let-7g-5p, hsa-let-7i-5p, hsa-miR-1247-3p, hsa-miR-1250-3p, hsa-miR-133a-3p, hsa-miR-1470, hsa-miR-153-5p, hsa-miR-155-5p, hsa-miR-16-5p, hsa-miR-17-5p, hsa-miR-1909-3p, hsa-miR-193b-5p, hsa-miR-205-3p, hsa-miR-24-3p, hsa-miR-3074-5p, hsa-miR-3149, hsa-miR-3150b-3p, hsa-miR-3170, hsa-miR-3606-3p,
hsa-miR-4267, hsa-miR-4284, hsa-miR-4453, hsa-miR-4458, hsa-miR-4500, hsa-miR-4538, hsa-miR-4667-3p, hsa-miR-4689, hsa-miR-4710, hsa-miR-4722-3p, hsa-miR-4758-3p, hsa-miR-4784, hsa-miR-513a-3p, hsa-miR-513c-3p, hsa-miR-5572, hsa-miR-607, hsa-miR-6132, hsa-miR-6722-3p, hsa-miR-6727-3p, hsa-miR-6737-5p, hsa-miR-6747-3p, hsa-miR-6778-3p, hsa-miR-6791-3p, hsa-miR-6800-3p, hsa-miR-6812-5p,
hsa-miR-6819-5p, hsa-miR-6829-3p, hsa-miR-6836-3p, hsa-miR-6836-5p, hsa-miR-6855-5p, hsa-miR-6858-5p, hsa-miR-6872-3p, hsa-miR-6890-3p, hsa-miR-7152-5p, hsa-miR-8057, hsa-miR-98-5p
